GO term: phospholipase A2 inhibitor activity
Species: Sus scrofa
Database: Gene Ontology annotations
Description: Binds to and stops, prevents or reduces the activity of phospholipase A2.
Identifier: GO:0019834
Parent terms: is a phospholipase inhibitor activity
Aspect: molecular function
Evidence codes: IEA electronic annotation

Genes annotated directly (1):
- ANXA1 (annexin A1): enables, IEA
